Cancer-associated fibroblast, Prostate, Prostate Cancer
Homo sapiens, CellMarker 2.0

Papers: Single-cell analysis reveals transcriptomic remodellings in distinct cell types that contribute to human prostate cancer progression. Nature cell biology 2021 (PMID 33420488)
Tissue: Prostate
Condition: Prostate Cancer

Marker genes (1):
- THY1 (Thy-1 cell surface antigen): experiment (PMID 33420488)
